Organism: Homo sapiens
Source: HumanCyc, ConsensusPathDB

Genes (4):
APIP, ENOPH1, MRI1, ADI1

Pathway: S-methyl-5-thio-α-D-ribose 1-phosphate degradation
